Phenotype: chemical compound accumulation: increased (ethanol)
Species: Saccharomyces cerevisiae S288C
Database: Saccharomyces Genome Database phenotype annotations
Parent terms: is a chemical compound accumulation: increased

Genes whose perturbation gives this phenotype (16):
- ADK1 (adenylate kinase ADK1): null, classical genetics PMID:18433446
- ALD4 (aldehyde dehydrogenase (NADP(+)) ALD4): null, classical genetics, glucose (20%), 6.33% increase in ethanol concentration relative to wt PMID:39462103
- ATH1 (alpha,alpha-trehalase ATH1): null, classical genetics, able to produce and/or tolerate higher concentrations of ethanol PMID:8633854
- CAR1 (arginase): overexpression, classical genetics, acetic acid (5.0mg/ml), increased ethanol production (40.86 g/L) in the overexpressor relative to wt cells (32.73 g/L) in th PMID:38882181
- CDC25 (Ras family guanine nucleotide exchange factor CDC25): reduction of function, classical genetics, elevated temperature (39°C), increased ethanol production relative to a reduction in ethanol production observed in heat stressed PMID:26984760; reduction of function, classical genetics, elevated temperature (39°C), increased ethanol production relative to a reduction observed in heat stressed wt cells PMID:26984760; reduction of function, classical genetics, elevated temperature (39°C), increased ethanol production (5.1-fold) relative to a reduction observed in heat stressed wt cells c PMID:26984760
- GPD1 (glycerol-3-phosphate dehydrogenase (NAD(+)) GPD1): null, classical genetics, ethanol yield slightly enhanced PMID:9234667
- HSP82 (Hsp90 family chaperone HSP82): unspecified, classical genetics, increased accumulation of ethanol during the growth process PMID:37068581
- ICL1 (isocitrate lyase 1): null, classical genetics PMID:23159490
- MSS11 (Mss11p): overexpression, classical genetics, glucose (4%), enhanced ethanol production with a max titer of 18.94 g/l at 24 h and a mass yield of 0.473 grams of PMID:42228157
- OCA5 (Oca5p): overexpression, classical genetics, increased production of ethanol relative to the wt control PMID:36758548
- PCK1 (phosphoenolpyruvate carboxykinase PCK1): null, classical genetics PMID:23159490
- PDR18 (ATP-binding cassette multidrug transporter PDR18): null, classical genetics, intracellular:extracellular ratio 2-fold higher PMID:22839110
- PHO84 (phosphate transporter PHO84): null, classical genetics, vanillin (7mM), increased production of ethanol by the null mutant (5.0 g/l) at 24 hours relative to wt (3.6 g/l) in PMID:36528179
- SIP3 (Sip3p): null, classical genetics, vanillin (7mM), increased production of ethanol by the null mutant (8.6 g/l) at 24 hours relative to wt (3.6 g/l) in PMID:36528179
- SMT3 (SUMO family protein SMT3): overexpression, homozygous diploid, medium containing a complex mix of fermentation inhibitors, increased ethanol production relative to control PMID:25359478
- ZNF1 (DNA-binding domain containing protein): overexpression, classical genetics PMID:32196937; null, classical genetics, glucose (2%) | ethanol (10%), increased intracellular accumulation of ethanol relative to wt in response to treatment with ethanol PMID:34105981
